# disease of anatomical entity

Organism: Caenorhabditis elegans
Source: Alliance of Genome Resources disease annotations
Further genes annotated only to more specific terms: 4595
Evidence codes: IEA electronic annotation; ISO sequence orthology

A disease that manifests in a defined anatomical structure.

Associated genes (62):
- acs-4 (long-chain-fatty-acid--CoA ligase): marker via orthology, IEA based on Acsl3 (Rno), Acsl4 (Rno)
- daf-12 (Nuclear hormone receptor HR3;Nuclear hormone receptor family member daf-12): implicated via orthology, IEA based on VDR (Hsa)
- ocr-4 (Ion transport domain-containing protein): marker via orthology, IEA based on Trpv1 (Rno)
- cyp-13A1 (Putative cytochrome P450 CYP13A1): marker via orthology, IEA based on CYP3A4 (Hsa), Cyp3a23-3a1 (Rno)
- srp-7 (Serpin domain-containing protein): implicated via orthology, IEA based on SERPINC1 (Hsa), SERPING1 (Hsa) | marker via orthology, IEA based on Serpinc1 (Rno)
- cyp-13A2 (Putative cytochrome P450 CYP13A2): marker via orthology, IEA based on CYP3A4 (Hsa), Cyp3a23-3a1 (Rno)
- cyp-13A6 (Putative cytochrome P450 CYP13A6): marker via orthology, IEA based on CYP3A4 (Hsa), Cyp3a23-3a1 (Rno)
- osm-9 (Ion transport domain-containing protein): marker via orthology, IEA based on Trpv1 (Rno)
- ador-1 (G-protein coupled receptors family 1 profile domain-containing protein): implicated via orthology, IEA based on Adora1 (Rno)
- acs-13 (Long-chain-fatty-acid--CoA ligase): marker via orthology, IEA based on Acsl6 (Rno)
- cyp-13A5 (Putative cytochrome P450 CYP13A5): marker via orthology, IEA based on CYP3A4 (Hsa), Cyp3a23-3a1 (Rno)
- cyp-13B1 (Putative cytochrome P450 cyp-13B1): marker via orthology, IEA based on CYP3A4 (Hsa), Cyp3a23-3a1 (Rno)
- cyp-13A11 (Cytochrome P450): marker via orthology, IEA based on CYP3A4 (Hsa), Cyp3a23-3a1 (Rno)
- vab-3 (Paired box protein 6 homolog): implicated, ISO PMID:15579687
- cyp-13B2 (Cytochrome P450): marker via orthology, IEA based on CYP3A4 (Hsa), Cyp3a23-3a1 (Rno)
- W01C8.5 (DM13 domain-containing protein): implicated via orthology, IEA based on THBD (Hsa)
- cyp-13A8 (Putative cytochrome P450 CYP13A8): marker via orthology, IEA based on CYP3A4 (Hsa), Cyp3a23-3a1 (Rno)
- srp-6 (Serpin domain-containing protein): implicated via orthology, IEA based on SERPING1 (Hsa) | marker via orthology, IEA based on Serpinc1 (Rno)
- paf-2 (Platelet-activating factor acetylhydrolase homolog 2): marker via orthology, IEA based on PLA2G7 (Hsa)
- twk-33 (Potassium channel domain-containing protein): marker via orthology, IEA based on Kcnk2 (Rno)
- mif-1 (L-dopachrome isomerase): implicated via orthology, IEA based on Mif (Rno)
- cebp-2 (CCAAT/enhancer-binding protein homolog 2): marker via orthology, IEA based on CEBPB (Hsa)
- unc-43 (Calcium/calmodulin-dependent protein kinase II association-domain domain-containing protein;Calcium/calmodulin-dependent protein kinase type II): marker via orthology, IEA based on Camk2a (Rno)
- kqt-2 (Ion transport domain-containing protein): implicated, ISO PMID:15797864
- cyp-13A4 (Putative cytochrome P450 CYP13A4): marker via orthology, IEA based on CYP3A4 (Hsa), Cyp3a23-3a1 (Rno)
- paf-1 (1-alkyl-2-acetylglycerophosphocholine esterase): marker via orthology, IEA based on PLA2G7 (Hsa)
- nhr-48 (Nuclear hormone receptor family member nhr-48;Nuclear receptor domain-containing protein): implicated via orthology, IEA based on VDR (Hsa)
- mlt-11 (Papilin): marker via orthology, IEA based on AMBP (Hsa)
- twk-45 (Potassium channel domain-containing protein): marker via orthology, IEA based on Kcnk2 (Rno)
- hmg-5 (HMG box-containing protein 5): implicated via orthology, IEA based on Tfam (Rno)
- sdn-1 (Syndecan;putative syndecan): implicated via orthology, IEA based on SDC1 (Hsa), Sdc1 (Rno)
- age-1 (Phosphatidylinositol 3-kinase age-1): implicated via orthology, IEA based on Pik3cg (Rno)
- cyp-13A3 (Putative cytochrome P450 CYP13A3): marker via orthology, IEA based on CYP3A4 (Hsa), Cyp3a23-3a1 (Rno)
- cdk-5 (Cyclin-dependent-like kinase 5): implicated via orthology, IEA based on Cdk5 (Rno)
- srp-2 (Serpin domain-containing protein): marker via orthology, IEA based on Serpinc1 (Rno) | implicated via orthology, IEA based on SERPING1 (Hsa)
- cyp-25A4 (Cytochrome P450): marker via orthology, IEA based on CYP3A4 (Hsa)
- let-363 (Target of rapamycin homolog): implicated via orthology, IEA based on Mtor (Rno)
- ocr-1 (ANK_REP_REGION domain-containing protein;Ion transport domain-containing protein): marker via orthology, IEA based on Trpv1 (Rno)
- zig-10 (Ig-like domain-containing protein): marker via orthology, IEA based on F11r (Rno)
- cwn-1 (Protein Wnt-1): implicated via orthology, IEA based on WNT4 (Hsa)
- tkr-1 (putative G-protein coupled receptor tkr-1): marker via orthology, IEA based on Tacr3 (Rno)
- npr-8 (G-protein coupled receptors family 1 profile domain-containing protein;putative G-protein coupled receptor npr-8): implicated via orthology, IEA based on Npy5r (Rno)
- let-756 (Protein let-756): marker via orthology, IEA based on Fgf2 (Rno)
- twk-21 (Potassium channel domain-containing protein): marker via orthology, IEA based on Kcnk2 (Rno)
- twk-22 (Potassium channel domain-containing protein): marker via orthology, IEA based on Kcnk2 (Rno)
- pvf-1 (Platelet-derived growth factor (PDGF) family profile domain-containing protein): marker via orthology, IEA based on PDGFB (Hsa)
- sex-1 (Steroid hormone receptor family member cnr14): implicated via orthology, IEA based on Pparg (Rno)
- cyp-13A12 (Cytochrome P450): marker via orthology, IEA based on CYP3A4 (Hsa), Cyp3a23-3a1 (Rno)
- cyp-25A3 (Cytochrome P450): marker via orthology, IEA based on CYP3A4 (Hsa)
- T15B7.1 (Fibrinogen C-terminal domain-containing protein): marker via orthology, IEA based on Fgg (Rno)
- srp-8 (Serpin domain-containing protein): implicated via orthology, IEA based on SERPINC1 (Hsa), SERPING1 (Hsa) | marker via orthology, IEA based on Serpinc1 (Rno)
- egl-3 (Neuroendocrine convertase 2): marker via orthology, IEA based on Pcsk2 (Rno)
- twk-26 (Potassium channel domain-containing protein): marker via orthology, IEA based on Kcnk2 (Rno)
- twk-34 (Potassium channel domain-containing protein): marker via orthology, IEA based on Kcnk2 (Rno)
- ZK287.4 (BPTI/Kunitz inhibitor domain-containing protein): marker via orthology, IEA based on AMBP (Hsa)
- tkr-2 (G-protein coupled receptors family 1 profile domain-containing protein): implicated via orthology, IEA based on Tacr1 (Rno) | marker via orthology, IEA based on Tacr3 (Rno)
- npr-24 (G-protein coupled receptors family 1 profile domain-containing protein): marker via orthology, IEA based on Oprm1 (Rno)
- cyp-13A7 (Putative cytochrome P450 CYP13A7): marker via orthology, IEA based on CYP3A4 (Hsa), Cyp3a23-3a1 (Rno)
- cyp-13A10 (Putative cytochrome P450 CYP13A10): marker via orthology, IEA based on CYP3A4 (Hsa), Cyp3a23-3a1 (Rno)
- acs-17 (long-chain-fatty-acid--CoA ligase): marker via orthology, IEA based on Acsl3 (Rno), Acsl4 (Rno)
- acs-19 (Acetyl-coenzyme A synthetase): marker via orthology, IEA based on ACSS2 (Hsa)
- let-23 (Receptor tyrosine-protein kinase let-23;receptor protein-tyrosine kinase): implicated via orthology, IEA based on Egfr (Rno)

Identifier: DOID:7
Parent terms: is a disease
Child terms with annotated genes: thoracic disease (1589); cardiovascular system disease (1616); reproductive system disease (731); integumentary system disease (878); musculoskeletal system disease (1790); endocrine system disease (1700); immune system disease (1082); hematopoietic system disease (640); gastrointestinal system disease (1597); nervous system disease (3741); Skin and Connective Tissue Diseases (1532); Immune & Inflammatory Diseases (1293); Hemic and Lymphatic Diseases (788); Urogenital Diseases (1387)
